negative regulation of phospholipase A2 activity (GO:1900138)
Mus musculus, miEAA, GO Annotations indirect mature

microRNAs (7):
mmu-miR-196a-5p, mmu-miR-329-3p, mmu-miR-876-3p, mmu-miR-546, mmu-miR-362-3p, mmu-miR-196b-5p, mmu-miR-140-5p
